Organism: Homo sapiens
Source: Harmonizome dataset HMDB Metabolites of Enzymes
Set type: metabolite
Association: protein-metabolite associations by manual literature curation
Measurement: association by literature curation

Genes (34):
- PNLIPRP2 (pancreatic lipase related protein 2 (gene/pseudogene))
- APOB (apolipoprotein B)
- LIPF (lipase F, gastric type)
- MOGAT1 (monoacylglycerol O-acyltransferase 1)
- CPT1A (carnitine palmitoyltransferase 1A)
- PNPLA3 (patatin like domain 3, 1-acylglycerol-3-phosphate O-acyltransferase)
- LIPA (lipase A, lysosomal acid type)
- APOA4 (apolipoprotein A4)
- APOA1 (apolipoprotein A1)
- PNLIP (pancreatic lipase)
- MTTP (microsomal triglyceride transfer protein)
- CPT2 (carnitine palmitoyltransferase 2)
- LIPE (lipase E, hormone sensitive type)
- LPL (lipoprotein lipase)
- CD36 (CD36 molecule (CD36 blood group))
- DGAT1 (diacylglycerol O-acyltransferase 1)
- LIPG (lipase G, endothelial type)
- CEL (carboxyl ester lipase)
- SLC27A1 (solute carrier family 27 member 1)
- MOGAT3 (monoacylglycerol O-acyltransferase 3)
- APOC3 (apolipoprotein C3)
- CETP (cholesteryl ester transfer protein)
- PNLIPRP1 (pancreatic lipase related protein 1)
- P4HB (prolyl 4-hydroxylase subunit beta)
- MGLL (monoglyceride lipase)
- PNPLA4 (patatin like domain 4, phospholipase and triacylglycerol lipase)
- PLB1 (phospholipase B1)
- LIPC (lipase C, hepatic type)
- MOGAT2 (monoacylglycerol O-acyltransferase 2)
- APOA5 (apolipoprotein A5)
- CPT1B (carnitine palmitoyltransferase 1B)
- DGAT2 (diacylglycerol O-acyltransferase 2)
- APOE (apolipoprotein E)
- CES1 (carboxylesterase 1)

Gene list: TG(14:1(9Z)/18:4(6Z,9Z,12Z,15Z)/22:5(4Z,7Z,10Z,13Z,16Z))
Link: http://www.hmdb.ca/metabolites/HMDB48291
